Compound: TAXIFOLIN
Species: Homo sapiens
Database: DSigDB
Evidence: ChEMBL activity

Targets (3):
- EHMT2 (euchromatic histone lysine methyltransferase 2): Potency 10000.0 nM
- KDM4E (lysine demethylase 4E): Potency 19952.6 nM
- POLB (DNA polymerase beta): Potency 3162.3 nM
